Organism: Homo sapiens
Source: miEAA, NPInter precursor

microRNAs (3):
hsa-mir-29c hsa-mir-24-1 hsa-mir-6838

microRNA set: HSP90B1
